increased vacuolar threonine level
Schizosaccharomyces pombe, PomBase single-locus phenotype annotations

A cell phenotype observed in the vegetative growth phase of the life cycle in which the amount of L-threonine measured in the vacuole is higher than normal.

Identifier: FYPO:0004776
Synonyms: increased level of threonine in vacuole; increased vacuolar L-threonine level; increased vacuolar threonine level during vegetative growth
Parent terms: is a increased cellular threonine level; is a increased level of substance in vacuole

Genes whose perturbation gives this phenotype (1):
- avt3 (vacuolar amino acid transmembrane transporter Avt3): avt3delta (deletion, Substance quantification) PMID:26083598
